Organism: Homo sapiens
Source: Gene Ontology annotations
Aspect: molecular function
Evidence codes: IDA direct assay; ISS sequence or structural similarity

Genes annotated directly (3):
- HMGB2 (high mobility group box 2): enables, ISS
- SAP30L (SAP30 like): enables, IDA PMID:19015240
- PARP1 (poly(ADP-ribose) polymerase 1): enables, IDA PMID:36323657

GO term: non-sequence-specific DNA binding, bending
The activity of binding selectively and non-covalently to DNA in a sequence-independent manner and distorting the original structure of DNA, typically a straight helix, into a bend, or increasing the bend if the original structure was intrinsically bent due to its sequence.
Identifier: GO:0044378
Synonyms: DNA bending involving non-sequence-specific DNA binding
Parent terms: is a DNA binding, bending
